Factor: NHLH1 (nescient helix-loop-helix 1)
Species: Homo sapiens
Database: GTRD 20.06
Method: at least one ChIP-seq meta-cluster of the factor in the promoter, -1000 to +100 bp from the transcription start site

Bound genes (1):
ENSG00000262352
